GO term: negative regulation of DNA repair
Species: Homo sapiens
Database: Gene Ontology annotations
Description: Any process that stops, prevents, or reduces the frequency, rate or extent of DNA repair.
Identifier: GO:0045738
Synonyms: down regulation of DNA repair; down-regulation of DNA repair; downregulation of DNA repair
Parent terms: is a regulation of DNA repair; is a negative regulation of response to stimulus; is a negative regulation of DNA metabolic process
Regulates: negatively regulates DNA repair
Child terms with annotated genes: negative regulation of single strand break repair (1); negative regulation of double-strand break repair (39)
Aspect: biological process
Evidence codes: IEA electronic annotation; IMP mutant phenotype

Genes annotated directly (2):
- CGAS (cyclic GMP-AMP synthase): involved in, IEA
- RPS3 (ribosomal protein S3): involved in, IMP PMID:17049931

Further genes annotated to more specific terms (39):
- OTUB1 (OTU deubiquitinase, ubiquitin aldehyde binding 1)
- TERF2 (telomeric repeat binding factor 2)
- MAGEF1 (MAGE family member F1)
- MIR221 (microRNA 221)
- HELB (DNA helicase B)
- KAT5 (lysine acetyltransferase 5)
- KMT5A (lysine methyltransferase 5A)
- AUNIP (aurora kinase A and ninein interacting protein)
- PARPBP (PARP1 binding protein)
- NUDT16L1 (nudix hydrolase 16 like 1)
- UBQLN4 (ubiquilin 4)
- SMCHD1 (structural maintenance of chromosomes flexible hinge domain containing 1)
- FANCB (FA complementation group B)
- POLQ (DNA polymerase theta)
- CYREN (cell cycle regulator of NHEJ)
- OGG1 (8-oxoguanine DNA glycosylase)
- ERCC6 (ERCC excision repair 6, chromatin remodeling factor)
- TP53BP1 (tumor protein p53 binding protein 1)
- ABL1 (ABL proto-oncogene 1, non-receptor tyrosine kinase)
- C1QBP (complement C1q binding protein)
- FIGNL1 (fidgetin like 1)
- RADX (RPA1 related single stranded DNA binding protein, X-linked)
- CSNK2A1 (casein kinase 2 alpha 1)
- KLHL15 (kelch like family member 15)
- FIRRM (FIGNL1 interacting regulator of recombination and mitosis)
- SENP3 (SUMO specific peptidase 3)
- SHLD1 (shieldin complex subunit 1)
- TWIST1 (twist family bHLH transcription factor 1)
- HMGA2 (high mobility group AT-hook 2)
- RNF169 (ring finger protein 169)
- FBH1 (F-box DNA helicase 1)
- SHLD2 (shieldin complex subunit 2)
- SHLD3 (shieldin complex subunit 3)
- HSF1 (heat shock transcription factor 1)
- MRE11 (MRE11 double strand break repair nuclease)
- RIF1 (replication timing regulatory factor 1)
- TFIP11 (tuftelin interacting protein 11)
- MAD2L2 (mitotic arrest deficient 2 like 2)
- PLK1 (polo like kinase 1)
